Organism: Homo sapiens
Source: Enrichr library Rummagene transcription factors
Set type: gene sets mined from supplementary tables of open-access papers
Resource: https://rummagene.com/

Genes (218):
ACOT7, ACTC1, ACTG1, ADNP, AGL, AP2A1, AP2A2, AP2B1, AP2M1, ARID1A, ATP5F1A, ATP5PO, ATP6V1A, ATP6V1B2, CAPRIN1, CBX1, CBX3, CFL1, CIRBP, CKAP4, CLIP2, CNTN1, CNTNAP1, CRMP1, CSNK2A1,
CSNK2A3, CSNK2B, CTNNA2, CTNNB1, DCLK1, DCX, DDX1, DDX3X, DDX5, DDX6, DECR1, DHX9, DLST, DPYSL2, DPYSL3, DSC1, DSG1, DSP, EDIL3, EIF3A, ELAVL2, ENAH, EPB41L3, EPM2A, EWSR1,
FABP5, FABP5P3, FARP1, FUS, FXR1, G3BP2, GAP43, GAPDH, GSTP1, H2AC7, H2BC13, H3-3A, H3-5, HACD3, HCN4, HNRNPA1, HNRNPA1L2, HNRNPA1L3, HNRNPA2B1, HNRNPA3, HNRNPC, HNRNPCL1, HNRNPCL2, HNRNPCL4, HNRNPH1,
HNRNPH3, HNRNPK, HNRNPL, HNRNPM, HNRNPU, HNRNPUL1, HRNR, HSP90AB1, HSP90AB3P, HSPA1B, HSPA5, HSPA8, HSPA9, IARS1, IGF2BP1, IGF2BP2, IGF2BP3, ILF2, INA, ING5, JUP, KIF2A, KRT1, KRT10, KRT14,
KRT16, KRT17, KRT2, KRT5, KRT6A, KRT6B, KRT6C, KRT71, KRT78, KRT86, KRT9, LRSAM1, LSM14A, MAP1B, MAP2, MAPRE2, MAPT, MARK3, MATR3, MSMP, MTHFD1, MTSS1, MTSS2, MYO5A, NAA50,
NEFL, NEFM, NONO, NPM1, NUCLEOLIN, NXF1, OGDH, PABPC1, PABPC3, PCMT1, PDE4D, PFN2, PHB1, PHB2, PLCB1, PML, PPIA, PRDX1, PRPH, PUM1, RAB3GAP1, RACK1, RNMT, ROCK1, RPL11,
RPL12, RPL13, RPL15, RPL24, RPL28, RPL3, RPL30, RPL6, RPL7, RPL7A, RPL8, RPL9, RPLP0, RPLP0P6, RPS11, RPS12, RPS14, RPS15A, RPS18, RPS19, RPS2, RPS20, RPS3, RPS3A, RPS4X,
RPS5, RPS6, RPS7, RPS8, RPSA, RPSA2, RRBP1, RTCB, SEC24C, SFPQ, SHROOM3, SLC25A3, SND1, SNRPA, SOAT1, SRGAP2, SRSF3, SYNCRIP, SYT1, TAF15, TDRD6, TRA2A, TRIM21, TRIOBP, TSLIG3B,
TUBA1B, TUBB, TUBB2B, TUBB3, TUBB4B, TUFM, U2AF1, UBA52, VAPA, VDAC2, VIM, XRCC6, YBX1, YWHAE, YWHAG, ZNF267, ZNF836, ZNF841

Gene set: PMC10025425-mmc3.xlsx-ADNP CNCR1-gene ADNP
Study: PMC10025425
